Organism: Homo sapiens
Source: DSigDB
Evidence: text mining of abstracts

Genes named with it (1):
- PMP2 (peripheral myelin protein 2): PMID 21509375, 22830679, 24128324, 23061437, 23927267, 23752468

Compound: KRYPTON
